Relations of Homo sapiens MCM9 in curated interaction databases, through Pathway Commons

MCM9 interacts with API5 (BioGRID) [PMID 26300262, 26870752]; CAND1 (IntAct/BioGRID) [PMID 21145461]; CHIC1 (BioGRID) [PMID 33961781]; DDX39A (BioGRID) [PMID 32393512]; DDX47 (BioGRID) [PMID 26300262, 26870752]; FAF2 (IntAct/BioGRID) [PMID 26186194, 28514442]; HNRNPLL (IntAct/BioGRID) [PMID 28514442, 33961781]; HORMAD1 (BioGRID) [PMID 26300262, 26870752]; HORMAD2 (BioGRID) [PMID 33961781]; HROB (BioGRID) [PMID 32528060]; MCM5 (BioGRID) [PMID 33961781]; MCM8 (IntAct/BioGRID) [PMID 23401855, 26186194, 26215093, 26300262, 26870752, 28514442 and 2 more]; MCMBP (IntAct/BioGRID) [PMID 25036637]; MESD (IntAct/BioGRID) [PMID 32296183]; MLH1 (BioGRID) [PMID 26300262, 26870752, 33961781]; MRE11 (BioGRID) [PMID 26215093]; MSH2 (IntAct/BioGRID) [PMID 26300262, 26870752, 33961781, 34591612]; MSH3 (BioGRID) [PMID 26300262, 26870752]; MSH6 (BioGRID) [PMID 26300262, 26870752, 35271311]; MTREX (BioGRID) [PMID 26300262, 26870752]; NBN (BioGRID) [PMID 26215093]; NELFA (IntAct/BioGRID) [PMID 28514442, 33961781]; NFIL3 (BioGRID) [PMID 26300262, 26870752]; NOP56 (BioGRID) [PMID 26300262, 26870752]; NOP58 (BioGRID) [PMID 26300262, 26870752].
MCM9 interacts with PFKP (BioGRID) [PMID 26300262, 26870752]; PLAUR (IntAct/BioGRID) [PMID 26186194, 28514442, 33961781]; PMS1 (BioGRID) [PMID 26300262, 26870752]; PNMA2 (BioGRID) [PMID 33961781]; PSG8 (IntAct/BioGRID) [PMID 28514442, 33961781]; PSMD14 (BioGRID) [PMID 26300262, 26870752]; RAD50 (BioGRID) [PMID 26215093]; RAD51 (BioGRID) [PMID 23401855]; RFC2 (BioGRID) [PMID 26300262, 26870752]; RFC3 (BioGRID) [PMID 26300262, 26870752]; RFC4 (BioGRID) [PMID 26300262, 26870752]; RFC5 (BioGRID) [PMID 26300262, 26870752]; RUVBL1 (BioGRID) [PMID 26300262, 26870752]; SF3B6 (BioGRID) [PMID 26300262, 26870752]; SLX4 (BioGRID) [PMID 37071664]; SSR2 (BioGRID) [PMID 33961781]; THBS3 (IntAct/BioGRID) [PMID 26186194, 28514442, 33961781]; VWA5A (IntAct/BioGRID) [PMID 28514442, 33961781]; WFDC11 (BioGRID) [PMID 33961781]; WRNIP1 (BioGRID) [PMID 26300262, 26870752].
MCM9 is in a complex with MCM8 (IntAct) [PMID 14681455, 26300262, 30743181].